Transcription factor: PRDM16 (PR/SET domain 16)
Species: Homo sapiens
Database: ChEA3, GTEx co-expression library
Content: the 300 genes whose expression follows the factor's most closely across GTEx samples

Co-expressed genes (300):
SUSD5 TBXA2R CNTN4 FBLIM1 FOXC1 FOXC2 COL14A1 FMOD IGFBP7 WTIP LINC02398 MRAP2 SLC25A34-AS1 ST6GAL2 NTRK3 FOXS1 WWP2 ARHGEF17 PLS3 MAN2B2 HAUS7 PRDM6 COL8A2 IGFBPL1 MFGE8
PRDM16-DT NTF3 C1QTNF2 ITGA8 FRZB HEY2 PRKG1 LTBP3 LDOC1 COL18A1 CASC18 ITGA10 ZFHX3 LINC00310 SCUBE3 LTBP1 LDLRAD2 MCAM GULP1 RNF180 HCCAT5 LINC00670 HTR1B MYO1D FOXL1
LTBP2 PDGFA NXPH3 TBX18 CALHM5 OMD CAVIN3 BGN CRISPLD1 LOXL1-AS1 PCDHB6 KCNA5 TRABD2B NOX4 ACADL TMEM47 CCDC3 RGS5 FZD1 TPH1 CSRP2 PPP1R14A MSC-AS1 ACTA2 ADRA2C
LURAP1 CHSY3 FLNA FOXP4 KCNK15 EFEMP1 IGFBP2 TAGLN DACT3 PMEPA1 PKD2 CDH13 CPXM2 ITGA11 SOD3 RASL12 GGTA1P HEYL ASPN COL21A1 ANTXR1 CLIC4 OGN FGF13-AS1 TINAGL1
CRLF1 CD151 MYH9 PCDHB11 ZNF362 RHBDF1 SCARF2 SMIM10 CYP4X1 LINC02544 PCDHB7 TNFRSF11B PXDC1 CSPG4 AEBP1 NHS LETR1 NAV2 LINC01600 DUSP19 ACAN ITGA3 CPED1 RPS6KA6 EFHD1
LGR6 KANSL1L FOXD2-AS1 KALRN BCAM NBEAL1 MYH10 GLIS2 LINC01611 ITGB3 C1orf54 TASP1 ATP10A CNTN4-AS2 RCAN2 GLT8D2 STK38L LINC01449 KCTD10 KLHL26 RBMS3 GPR20 STIMATE ADIRF IRAG1
UGGT2 SDC2 KCNK17 MPRIP SMAD7 TWSG1 SBSPON ACTN4 PLCE1 DSTN SDK1 ECM2 PCDHB8 DACT1 SMOC2 FHL5 FRK GDF7 PCDHB9 C12orf75 PRELP JAK2 ROR1 SOST SMAD9
PGF ESD USP35 VAMP4 RRAS FZD8 ZNF704 FIBIN PTTG1IP ID3 VGLL4 ITGAV ARHGEF39 ADAMTS10 FBLN5 NPNT FRY NOTCH3 ADRA1B ZNF618 XPA C1orf198 PCDH7 COL8A1 LDLRAD4-AS1
GABRR1 SBDSP1 MIB1 FIGN PCDHB10 HAPLN3 CMKLR1 OCA2 SULF1 C1QTNF7 ADAMTSL3 CA5B EXT1 MIR100HG IL17B ITGA9 VIM SPARCL1 MGP GOLGA8R C11orf96 NR2F2-AS1 IGF1R ADAMTS9-AS2 FILIP1L
GPRC5C FCHSD2 ITGB5 SORBS2 SLC22A3 CREB3L2 ID4 SCARA3 TNS1 OLFML2B FTX CYB5R3 GRK5 CPQ ELN VCAN CLN5 GOLGA8H PCSK7 RSU1 SUN2 HSPG2 RIMKLB ST7 TBX2-AS1
HDX PCDHGA2 CRIP1 PTGIR PTGIS SAMMSON HRCT1 ERG SH3RF3 PTK2 ATL3 THSD7B APBB2 ROCK1 AMIGO2 BMPR1A CASP12 TXNDC15 LINC01139 PCDHB4 SGIP1 UNC5C TM2D1 MIR497HG BCAP29
FBXL3 BACE2 NALCN-AS1 GPC6 SHC4 LINC01278 PTPN21 CDH6 TLN1 UTRN JAM3 TMEM92-AS1 PTPRG LIFR-AS1 CCN3 CRTC3 CCDC102A MARVELD1 LINC02523 JAG1 TIMP2 PIP4K2C FGF14 TNS3 LINC02269
